Gene list: somatic hypermutation of immunoglobulin genes
Species: Homo sapiens
Database: Harmonizome dataset GO Biological Process Annotations 2023
Description: Mutations occurring somatically that result in amino acid changes in the rearranged V regions of immunoglobulins. (Gene Ontology, GO_0016446)
Link: http://amigo.geneontology.org/amigo/term/GO_0016446
Set type: biological process
Association: gene-biological process associations from curated gene annotations
Measurement: association by literature curation

Genes (8):
SAMHD1 MSH6 MLH1 PMS2 MCM3AP POLL POLQ AICDA
